Organism: Homo sapiens
Source: DGIdb

Targets (10):
- APEX1 (apurinic/apyrimidinic endodeoxyribonuclease 1): DTC
- CBFB (core-binding factor subunit beta): DTC
- EHMT2 (euchromatic histone lysine methyltransferase 2): DTC
- KAT2A (lysine acetyltransferase 2A): DTC
- MAPT (microtubule associated protein tau): DTC
- POLK (DNA polymerase kappa): DTC
- RECQL (RecQ like helicase): DTC
- RUNX1 (RUNX family transcription factor 1): DTC
- THRB (thyroid hormone receptor beta): DTC
- VDR (vitamin D receptor): DTC

Compound: SHIKONIN
